Organism: Xenopus tropicalis
Source: Gene Ontology annotations
Aspect: biological process
Evidence codes: IBA biological aspect of ancestor

Genes annotated directly (1):
- lrp8 (LDL receptor related protein 8): involved in, IBA

Further genes annotated to more specific terms (6):
lmo4, LOC100486032, mnx1, ventx2, ventx2.2, zc4h2

GO term: ventral spinal cord development
The process whose specific outcome is the progression of the ventral region of the spinal cord over time, from its formation to the mature structure. The neurons of the ventral region of the mature spinal cord participate in motor output.
Identifier: GO:0021517
Parent terms: is a animal gross anatomical part developmental process; part of spinal cord development
Child terms with annotated genes: spinal cord motor neuron differentiation (6)
